Organism: Mus musculus
Source: Enrichr library Allen Brain Atlas
Set type: genes expressed above or below the brain average in a brain structure
Resource: http://www.brain-map.org/

Up-regulated or higher (301):
Figla, Hcrtr2, Pum1, Pcdha5, Ndc80, Nlrp9b, Osmr, Tmem131l, Or10c1, Il1a, Ptger2, Rac2, TNFRSF10A, HIST2H3A, Has2, Alkbh4, Gadd45g, Abcc12, Snapc5, Neil2, Fat3, Nxph2, Pcdha4, Prmt6, Zscan12,
Prpsap1, Crtac1, Cpvl, Fbln2, Msl3, Gpr142, Fjx1, Glod5, Cidea, Acvr2b, Inhba, Cpb2, Caps2, Or13j1, Or52l1, C2ORF50, Crb1, Nphp1, Cpne8, Fzd6, Pibf1, Ptp4a1, Actl7a, Dclre1c, Ppfibp1,
Casp9, Pla2g4c, H1f3, Serpinb2, Arsi, Nlrc5, Sephs1, Gng4, ZNF595, Dnajc5g, Slc13a2, Cnga1, Gltpd2, Ccdc122, Kcnj2, Fam120c, Marveld2, Alox15, Vgll2, Chsy1, Tmem179b, LTO1, Sntg2, Vipr2, Tgm6,
Or4d6, Polk, Rab3d, Lama3, Slc12a1, Tfap2e, Kif18b, Mgat4c, Psapl1, Ces5a, Ninj2, Rassf10, Pan3, Or10a2, Mboat1, Zfp64, CXORF65, Tbx22, Or10s1, Tchhl1, Bst1, Chrna2, Bpi, Slc22a2, Spns3,
Calcrl, OR7C1, Fam47c, Dlx4, Or10v1, Prr15l, Ccn3, Fam185a, C1ORF146, Golga4, Slc9a9, Adam20, Carf, Mall, Dsc2, Clcf1, Esr2, Tmprss15, Kcna7, Lrr1, Slc11a1, Slitrk4, Hnf1a, Nphs1, Gpr141,
Mettl27, Eef1akmt2, Gask1b, Pgm5, Fgf4, Bpifa2, Klhl14, Med11, Ezh2, Lrrtm4, Ncapg2, Zfyve21, Afg1l, Crnkl1, Sult6b1, Neil1, Kel, Tshb, Syt6, Ptprh, Slain2, Robo2, Eid2b, Ngf, Ripk2,
Pold3, Ap1m2, Trip13, Selp, Ushbp1, Steap3, S100g, Twist2, Bhmt2, Ltbp1, Ust, Cndp1, Neurog3, Arhgef7, Gata1, TAS2R10, Dedd, Ctnna3, Dcx, Taf12, Dnajb9, Tbx6, C5ORF46, Chst14, Nr2e1,
Oxtr, Gzma, Hes1, Cdc42se1, Tmtc3, Ube2w, Rad17, Eppin, Snupn, Ankrd1, Tmem52, Stk40, Stxbp3, Liph, Pglyrp3, Ndst4, Ccnd2, Sirt4, Mdga2, Gabrg1, Shc4, Btnl2, Prim1, Trim42, Cytip,
Zp3, Nectin1, Sfrp4, Art3, Plin1, Nup155, CHST6, Chst9, Slfn5, Sla, Prap1, Pcdha9, Uxt, Serpina5, Bub1b, Or52b2, Ydjc, Or8d4, Hnf4g, Il36b, Reg4, Tceanc, Bpifb6, Pde6b, Il1rn,
Nfia, Emp1, Top2a, Cwh43, Foxi3, Prps1l1, Slc7a7, Rbm11, Prss27, Trim40, Prom1, Crls1, Crx, Gatc, Tfpi2, Cdk18, Nasp, Zkscan17, Slc22a14, Lipt1, Tmem40, Il1rl2, Gmpr, Neu2, Kdm4c,
Bace2, Adam21, Slc35f2, Foxa3, Abcd1, Emid1, Bloc1s3, Ghdc, Bpifb4, Rapsn, Akap14, Sap18, Gabrr1, Il20rb, Slpi, Pcsk5, Klk9, Sema3a, Usp21, Ptn, Cngb3, Or1b1, Or56a3, Kiss1, Zbtb39,
Pdgfc, Lin54, Sox4, Pcdha3, Osr2, Ehf, Atm, Foxred2, C1ORF52, Pemt, Chmp6, Or4k5, C1ORF162, Cdk4, Alas2, Tshr, Dpp4, Trip6, Gngt1, Trpm1, Nrl, Cnr1, Gprc5a, Slc26a5, Abcb4,
OR1L6

Down-regulated or lower (300):
Dynlt5, Abhd15, Rabl2, Nhs, Gpr108, Efemp2, Blmh, Dpy19l4, Ncr1, Hcrtr1, Mpp4, Aga, Il6st, Rpusd4, C9ORF117, Nrf1, Nop53, Gphn, Fmo4, Arhgef15, Nodal, Arl6ip4, Myc, Txlng, Gabrq,
Ephb4, Aknad1, Mrpl35, Stat1, ZNF35, Dbx1, Lctl, Fam149a, Dus4l, ZNF566, Kcnj16, Vmo1, Morn2, Ly75, Stat5a, Ampd2, St8sia4, Rassf6, Or11h6, Mrap2, Galnt1, Il17f, Pou2af1, Mob3a, Ccdc54,
Dnai7, DUSP13, Smtnl2, Cyp26a1, Fggy, Tmem95, Fancc, C2cd2, Tbc1d7, Trmt112, Pdik1l, Whrn, CYP4A22, Snx22, Ciao1, Clcn5, Rc3h1, Fbxw8, Spint2, Pgm1, Armc9, Foxo4, Irag1, Hes7, Akr7a5,
Dcxr, Sfxn4, Slc1a6, Atp13a4, Grsf1, Spata4, Pam16, Dgkq, Cfb, Pals1, C1ORF194, Frat2, Emb, Gpsm3, Foxl1, Ngb, Il7r, Pou2af3, Dip2c, Lrrcc1, Carmil3, Zswim1, Pappa2, Parp4, Stap2,
Msto1, Lox, Ucp2, Ggct, Clic6, Suox, KIAA1751, L3mbtl3, Mblac2, Tmem208, Plin5, Atp7b, Ankrd24, Orc3, Rcan3, Mrpl9, Lmf1, Pard6g, C16ORF70, Snap29, Retsat, Ankrd55, Flnb, Maob, Pcnx3,
Ndufs8, Slc5a9, Taar5, Adpgk, Wwp2, Taar2, Lrig1, Prr5, Col5a3, Ltbp3, Npbwr1, Bloc1s1, Tyrp1, C4ORF50, Rnf115, UGT1A4, Osbpl9, Btd, A1bg, Aktip, Sncg, Lat, Snx31, Apeh, Itprid1,
Ppox, Ccnd3, Wtip, Pdc, Nr2e3, Tspan6, Spast, Tppp3, Cubn, Spatc1, F2r, Prelp, Pigp, Gpr87, Agmat, Wnt16, Tmco1, Cib2, Dydc2, Adamtsl4, Ercc6l, Fshb, Vat1l, Dram1, Znhit6,
Commd5, Ltf, Fbxl17, Ucp3, ZNF334, Prkra, Ly6g5b, Rem1, Nrbp1, Bmp15, Sntn, Atp4a, Slamf6, Ehd2, Hpn, Timm17b, Zfp521, Cd86, C17ORF53, Rnf19b, Magee2, Sdsl, Cysltr1, Gjd4, Pkd2l1,
Ccdc63, Qprt, Map3k8, Ccdc68, Tmem45b, Csta1, Trp53rkb, Pars2, As3mt, OR1S1, Grk1, Rpp40, Creb3l1, Lamtor2, Cib3, Aldoc, B3galt5, Mafk, Atmin, Ino80d, Rab38, Spink8, Marchf2, Msl1, Fsip1,
Rec8, Rgn, Sharpin, Il1r1, Spmap2l, Ak8, Kank4, Lgals2, Prkd1, Notch4, Col15a1, Trim28, Pparg, Cstb, Prodh2, Foxb1, Letmd1, Plaat3, Rhbdd1, Nynrin, Umodl1, Zfp667, Bpifc, Exosc4, ZNF665,
Sco1, Irx1, Gsdmd, Rhod, Ube2l6, Tnfsf14, Fbln1, Yipf2, Spo11, Glp1r, Zfp512, Nxn, Ecel1, Prss42, Taf13, Etfrf1, Or51s1, Lrrc39, Tns2, Grin2d, Lamb2, Ets1, Casq1, Apcs, Zfhx3,
C12ORF66, Inpp5f, Ptprcap, Ttc21a, Arhgef40, Yif1a, Or51a7, Chlsn, Galr1, Cgnl1, Igfals, Slc41a3, Or4m1, Rbpms2, Rprd2, Megf11, Rbms3, Tshz2, Pip5kl1, Spag4, Ifng, Or13d1, Impg1, Washc3, Ccne2

Set: layer 3 of AOD cortex
